Organism: Danio rerio
Source: Alliance of Genome Resources disease annotations
Evidence codes: IEA electronic annotation

Associated genes (1):
- rel (REL proto-oncogene, NF-kB subunit): implicated via orthology, IEA based on REL (Hsa)

Disease: immunodeficiency 92
A primary immunodeficiency disease that is characterized by the onset of recurrent infections in infancy or early childhood and that has material basis in homozygous mutation in the REL gene on chromosome 2p16.
Identifier: DOID:0061062
Synonyms: IMD92
Parent terms: is a autosomal recessive disease; is a primary immunodeficiency disease
